Phenotype: lipid particle morphology: abnormal
Species: Candida albicans SC5314
Database: Candida Genome Database phenotype annotations
Description: The size, shape, or appearance of lipid particles or droplets, subcellular structures consisting of a hydrophobic core of neutral lipids (triacylglycerol and steryl esters), surrounded by a phospholipid monolayer with a small quantity of embedded proteins including enzymes involved in lipid biosynthesis. Lipid particles function as a storage compartment for lipid components.

Genes whose perturbation gives this phenotype (8):
- ICE2: null, homozygous diploid, classical genetics, increased size of lipid droplets PMID:38276033
- RER2 (ditrans,polycis-polyprenyl diphosphate synthase): repressible, heterozygous diploid, classical genetics, increased lipid droplet formation PMID:38874344
- VIP1: null, homozygous diploid, classical genetics, on glucose as carbon source, increased accumulation of lipid droplets PMID:33362729
- VPS52 (Vps52p): null, homozygous diploid, classical genetics, increase in number and size of lipid droplets PMID:36226807
- VPS53 (Vps53p): null, homozygous diploid, classical genetics, increase in number and size of lipid droplets PMID:36226807
- VPS54: null, homozygous diploid, classical genetics, increase in number and size of lipid droplets PMID:36226807
- VPS51 (Vps51p): null, homozygous diploid, classical genetics, increase in number and size of lipid droplets PMID:36226807
- NUS1: repressible, heterozygous diploid, classical genetics, increased lipid droplet formation PMID:38874344
